Organism: Homo sapiens
Source: miEAA, miRWalk GO mature

microRNAs (7):
- hsa-miR-1-3p
- hsa-miR-1227-3p
- hsa-miR-130b-3p
- hsa-miR-196a-5p
- hsa-miR-19b-3p
- hsa-miR-221-3p
- hsa-miR-335-5p

microRNA set: GO0005227 calcium activated cation channel activity
